CHMP2A
Homo sapiens, Harmonizome dataset Pathway Commons Protein-Protein Interactions

charged multivesicular body protein 2A. CHMP2A belongs to the chromatin-modifying protein/charged multivesicular body protein (CHMP) family. These proteins are components of ESCRT-III (endosomal sorting complex required for transport III), a complex involved in degradation of surface receptor proteins and formation of endocytic multivesicular bodies (MVBs). Some CHMPs have both nuclear and cytoplasmic/vesicular distributions, and one such CHMP, CHMP1A (MIM 164010), is required for both MVB formation and regulation of cell cycle progression (Tsang et al., 2006 [PubMed 16730941]).[supplied by OMIM, Mar 2008] (NCBI Entrez Gene Database, 27243)

Link: http://www.ncbi.nlm.nih.gov/gene/27243
Set type: interacting protein
Association: protein-protein associations from low-throughput or high-throughput protein-protein interaction data
Measurement: association by data aggregation

Genes (1299):
AAK1, AARS1, ABCD3, ABCE1, ABR, ACACA, ACADVL, ACAP2, ACAT1, ACBD5, ACO2, ACOT11, ACOX1, ACP1, ACSL3, ACSL5, ACSM3, ACTB, ACTC1, ACTG1, ACTN1, ACTN4, ACTR2, ACTR3, ADAM10,
ADAMTSL4, ADAP1, ADD1, ADD3, ADRM1, AFDN, AGK, AGPS, AHNAK, AIDA, AIMP1, AIMP2, AIP, AK2, AKR7A2, AKT1, AKT1S1, ALB, ALDH18A1, ALDH1B1, ALDH3A2, ALDOA, ALYREF, ANKHD1, ANKRD11,
ANKRD17, ANP32A, ANP32B, ANXA1, ANXA11, ANXA2, ANXA3, ANXA4, ANXA5, ANXA6, ANXA7, ANXA9, AP1B1, AP1G1, AP1M2, AP2A1, AP2B1, AP2M1, AP2S1, AP3D1, AP3S1, APEX1, APOE, APRT, ARAP1,
ARCN1, ARF1, ARF3, ARF4, ARF5, ARF6, ARFGEF2, ARG1, ARHGAP1, ARHGAP35, ARHGAP8, ARHGDIB, ARHGEF10L, ARL1, ARL2, ARL6IP1, ARL8A, ARPC3, ASAH1, ASPSCR1, ATAD3A, ATG5, ATG7, ATM, ATP1A1,
ATP2A2, ATP5F1A, ATP5F1B, ATP5F1C, ATP5ME, ATP6V0C, ATP6V0D1, ATP6V1A, ATP6V1B2, ATP6V1C1, ATP6V1C2, ATP6V1D, ATP6V1E1, ATP6V1G1, ATP6V1H, ATXN2L, AURKA, AURKB, AXIN1, AZI2, B3GAT3, BAZ1A, BAZ1B, BCAP29, BCAP31,
BCCIP, BET1, BIN1, BLOC1S5, BLOC1S6, BLVRB, BMP2K, BOLA2, BUB3, BYSL, BZW1, BZW2, C11ORF48, CAB39, CACYBP, CAD, CADPS2, CALCOCO2, CALR, CAMK1D, CAMK2D, CAMK2G, CAMKK2, CAND1, CANX,
CAPN1, CAPNS1, CAPRIN1, CAPZA1, CAPZA2, CAPZB, CASK, CASP10, CAT, CAVIN1, CBL, CBX3, CCAR1, CCDC50, CCND1, CCT2, CCT3, CCT4, CCT5, CCT6A, CCT7, CCT8, CD2AP, CD46, CD9,
CDC42, CDC42BPB, CDC5L, CDH1, CDIPT, CDK1, CDK3, CDK4, CDK5, CENPV, CFL1, CHCHD3, CHD3, CHD4, CHLSN, CHMP1A, CHMP1B, CHMP3, CHMP4B, CHMP5, CHP1, CIRBP, CISD2, CKAP4, CKAP5,
CLIC1, CLTA, CLTC, CNBP, CNN2, CNOT1, CNOT9, CNPY3, COASY, COG3, COG4, COMMD3, COMMD5, COPA, COPB1, COPB2, COPE, COPG1, COPZ1, CORO1C, CPNE1, CPNE3, CPSF7, CPT1A, CRKL,
CSE1L, CSK, CSNK1A1, CSNK2A1, CSNK2A2, CSNK2B, CTNNB1, CTNND1, CTSD, CTSH, CUL3, CYCS, CYFIP1, CYTH1, CYTH2, CYTH3, DARS1, DAZAP1, DBN1, DCD, DCTN2, DCTN3, DDB1, DDOST, DDR1,
DDX1, DDX17, DDX18, DDX20, DDX21, DDX39B, DDX3X, DDX42, DDX5, DDX6, DECR1, DGKK, DGKQ, DHX15, DHX16, DHX30, DHX9, DIAPH1, DIDO1, DLAT, DLST, DNAJC13, DNAJC7, DNM1L, DNM2,
DNMBP, DNMT1, DOCK1, DOCK5, DOCK6, DRG1, DSC1, DSG1, DSP, DST, DSTN, DTYMK, DUSP23, DUSP3, DYNC1H1, DYNC1I2, DYNC1LI1, DYNC1LI2, DYNLL1, E2F4, EBNA1BP2, ECPAS, ECSIT, EDC4, EEF1B2,
EEF1D, EEF1G, EEF2, EFTUD2, EHD1, EHD4, EIF2B1, EIF2B2, EIF2B3, EIF2B4, EIF2B5, EIF2D, EIF2S1, EIF3A, EIF3B, EIF3C, EIF3D, EIF3E, EIF3G, EIF3H, EIF3I, EIF3K, EIF3L, EIF4A3, EIF4E,
EIF4G1, EIF4G2, EIF4H, ELAVL1, ELMO3, EMD, ENO1, EPB41L2, EPCAM, EPHA2, EPN1, EPPK1, EPRS1, EPS15, EPS15L1, EPS8, EPS8L2, EPS8L3, ERAP1, ERGIC1, ERGIC3, ERLIN1, ERLIN2, ESD, ESYT1,
ETF1, ETHE1, EWSR1, EXOC1, EXOC2, EXOC3, EXOC4, EXOC5, EXOC6, EXOC7, EXOC8, EXOSC10, EZR, FAM120A, FANCI, FAR2, FARSB, FASN, FBL, FBXO22, FCSK, FDFT1, FER, FERMT3, FGD4,
FKBP4, FLG2, FLII, FLNA, FLNB, FLNC, FLOT1, FNBP1L, FNTA, FRMPD3, FSCN1, FUBP1, FUBP3, FUS, G3BP1, G6PD, GAA, GAK, GALK1, GANAB, GAPDH, GART, GBF1, GCN1, GDI2,
GEMIN4, GEMIN5, GIGYF2, GLRX3, GLYR1, GMPS, GNA11, GNAI1, GNAI2, GNAI3, GNAS, GNB1, GNB1L, GNL3, GNPAT, GOLGA7, GOLGB1, GOLIM4, GOLPH3, GOPC, GOSR1, GOSR2, GP1BB, GPA33, GPRC5A,
GRB2, GRIPAP1, GRWD1, GSK3A, GSK3B, GSN, GSTK1, GSTP1, GTF2B, GTF2I, GYS1, H1-10, H1-4, H2BC13, H3-4, H4C6, HACD3, HADHA, HADHB, HBA2, HBE1, HBG1, HBG2, HBZ, HCFC1,
HDAC6, HEATR1, HGS, HIP1, HIP1R, HK2, HLA-A, HLA-B, HLA-C, HLA-H, HMGA1, HMGB1, HMGB2, HNRNPA0, HNRNPA1, HNRNPA2B1, HNRNPA3, HNRNPAB, HNRNPC, HNRNPD, HNRNPDL, HNRNPF, HNRNPH1, HNRNPH3, HNRNPK,
HNRNPL, HNRNPM, HNRNPR, HNRNPU, HOOK1, HP1BP3, HRNR, HSD17B10, HSD17B4, HSDL2, HSP90AA1, HSP90AB1, HSP90B1, HSPA1B, HSPA4, HSPA5, HSPA8, HSPA9, HSPB1, HSPD1, HSPE1, HSPH1, HTT, IARS1, IDS,
IFRD1, IGF2BP1, IGF2BP2, IGF2BP3, IGF2R, IGHG1, IKBKE, ILF2, ILF3, ILKAP, IMMT, INPPL1, IPCEF1, IPO5, IPO7, IQGAP1, IQGAP2, IQGAP3, IST1, ITGA4, ITGA5, ITGA6, ITGB1, ITGB4, ITSN2,
JAK1, JUP, KARS1, KHDRBS1, KHSRP, KIDINS220, KIF1A, KIF20B, KIF2A, KIF2C, KIF4A, KIF5B, KIFC1, KLC1, KLC2, KLC4, KPNA2, KPNB1, KRAS, KRT1, KRT10, KRT13, KRT14, KRT15, KRT16,
KRT17, KRT18, KRT19, KRT2, KRT4, KRT5, KRT6A, KRT6B, KRT7, KRT77, KRT78, KRT8, KRT80, KRT9, KTN1, LAMB2, LAMP1, LARP1, LARP4B, LARS1, LASP1, LBR, LDHA, LDHB, LGALS1,
LGALS3, LGALS3BP, LGALS4, LGMN, LGR5, LIMA1, LIN7C, LLGL2, LMNA, LMNB1, LMO7, LONP1, LRCH4, LRP10, LRPPRC, LRRC59, LSM3, LYPLA1, LYPLA2, LYZ, MACF1, MACROD1, MACROH2A1, MAD2L1, MAP1B,
MAP2K3, MAP2K4, MAP3K11, MAP4, MAPK1, MAPK14, MAPK3, MAPK7, MAPK8, MAPK8IP3, MAPKAPK3, MAPRE1, MARCKSL1, MARK2, MARK3, MARK4, MARS1, MATR3, MBNL1, MCM2, MCM4, MCM5, MCM7, MDN1, MELK,
MEMO1, MIF, MITD1, MLEC, MOSPD2, MRE11, MRPL19, MRPL43, MRPS23, MRTO4, MSH6, MSN, MTHFD1, MTOR, MTREX, MVP, MX1, MYBBP1A, MYH14, MYH9, MYL6, MYL6B, MYO18A, MYO1E, MYO7B,
MYOF, NAA15, NAA38, NACA, NAP1L1, NAPA, NAPG, NAT10, NCAPG, NDUFA2, NDUFS1, NDUFS3, NIBAN2, NIPSNAP1, NIPSNAP2, NOL4, NONO, NOP2, NOP56, NPM1, NQO1, NQO2, NRAS, NRBP1, NRF1,
NSDHL, NSF, NSMCE3, NSUN2, NTPCR, NUAK1, NUCLEOLIN, NUDC, NUDT21, NUDT4, NUMA1, NUP155, NUP188, NUP210, NUP214, NUP50, NUP93, OSBP, OSBPL10, PABPC1, PABPC4, PAFAH1B3, PAICS, PARP1, PCBD1,
PCBP1, PCBP2, PCM1, PCMT1, PCNA, PDCD10, PDCD4, PDCD6, PDCD6IP, PDHA1, PDIA4, PDPK1, PDS5A, PDS5B, PDZD8, PES1, PFDN2, PFKL, PFKP, PFN1, PGAM1, PGAM5, PHB1, PHB2, PHF5A,
PHGDH, PHLDB1, PI4KA, PICALM, PIGK, PIGS, PIK3C2B, PIK3R1, PIK3R2, PIM1, PIN1, PITPNA, PITPNB, PKM, PKN1, PKN2, PLA2G4A, PLA2G4B, PLAA, PLCB3, PLEC, PLEK2, PLEKHA2, PLEKHA5, PLEKHA7,
PLEKHF2, PLEKHG3, PLEKHH1, PLIN3, PLLP, PLS1, PMVK, PNP, POLR1A, POLR1C, POTEE, PPA1, PPIA, PPID, PPIH, PPIL1, PPL, PPM1A, PPP1CA, PPP1CB, PPP1CC, PPP1R7, PPP1R9B, PPP2CA, PPP2R1A,
PPP2R2A, PPP4R3A, PPP5C, PPT1, PRAF2, PRDX1, PRDX2, PRDX6, PRKAA1, PRKAA2, PRKAB1, PRKAB2, PRKACA, PRKAG1, PRKAG2, PRKAR2A, PRKCA, PRKCD, PRKCSH, PRKDC, PRMT1, PRMT5, PRPF19, PRPF3, PRPF6,
PRPF8, PRRC2C, PSEN1, PSMA1, PSMA2, PSMA4, PSMA6, PSMA7, PSMB1, PSMB2, PSMB4, PSMC1, PSMC2, PSMC3, PSMC4, PSMC5, PSMC6, PSMD1, PSMD11, PSMD12, PSMD13, PSMD2, PSMD3, PSMD4, PSMD9,
PSME3, PTBP1, PTGES2, PTGES3, PTK2, PTK2B, PTP4A1, PTPN1, PTPN11, PTPN23, PTPN9, PUF60, PUM1, PYCR1, QARS, QKI, RAB10, RAB11A, RAB11B, RAB13, RAB14, RAB15, RAB17, RAB18, RAB19,
RAB1A, RAB21, RAB23, RAB2A, RAB33B, RAB35, RAB3GAP1, RAB43, RAB5A, RAB5B, RAB5C, RAB6A, RAB7A, RAB8A, RAB9A, RABAC1, RABEP1, RABL3, RABL6, RAC1, RAC2, RACGAP1, RACK1, RALA, RALB,
RAN, RANBP1, RANBP17, RANBP2, RANGAP1, RAP1A, RAP1B, RAP1GDS1, RAP2B, RAPGEF4, RARS1, RASL11A, RAVER1, RBBP7, RBM14, RBM3, RBM4, RBMX, RBX1, RCC1, RCC2, RDX, REPS1, RFC4, RHEB,
RHOA, RHOT1, RHOT2, RIF1, RIGI, RIMS1, RINT1, RMND1, RPA1, RPL10, RPL10A, RPL11, RPL12, RPL13, RPL13A, RPL14, RPL15, RPL17, RPL18, RPL18A, RPL19, RPL21, RPL22, RPL23, RPL23A,
RPL24, RPL26, RPL27, RPL27A, RPL3, RPL30, RPL31, RPL32, RPL35, RPL35A, RPL37A, RPL38, RPL4, RPL5, RPL6, RPL7, RPL7A, RPL8, RPLP0, RPLP1, RPN1, RPN2, RPS10, RPS11, RPS12,
RPS13, RPS14, RPS15A, RPS16, RPS18, RPS19, RPS2, RPS20, RPS21, RPS23, RPS24, RPS25, RPS26, RPS27, RPS27A, RPS28, RPS29, RPS3, RPS3A, RPS4X, RPS5, RPS6, RPS6KA1, RPS6KA3, RPS6KA4,
RPS6KA5, RPS6KA6, RPS7, RPS8, RPS9, RPSA, RRAS, RRAS2, RRBP1, RSF1, RSL1D1, RSU1, RTN3, RUVBL1, RUVBL2, S100A7, S100A8, S100A9, SACM1L, SAR1A, SAR1B, SARNP, SARS1, SART3, SCAMP1,
SCAMP2, SCAMP3, SCAP, SCARB2, SCCPDH, SCFD1, SCFD2, SCP2, SCRIB, SDCBP, SDF4, SDHA, SDHB, SEC22B, SEC23A, SEC24C, SEC31A, SEC61A1, SEC61B, SEL1L, SELENBP1, SEPTIN10, SEPTIN11, SEPTIN14, SEPTIN2,
SEPTIN7, SEPTIN8, SEPTIN9, SERBP1, SET, SETD3, SF1, SF3A1, SF3B1, SF3B2, SF3B3, SF3B4, SFPQ, SFT2D3, SFXN1, SGK3, SGPL1, SH3GL2, SHB, SIGMAR1, SIK2, SIK3, SKP1, SLC25A1, SLC25A24,
SLC25A3, SLC25A33, SLC25A5, SLC2A1, SLC30A9, SLIRP, SMAD2, SMAD4, SMARCA4, SMARCA5, SMC1A, SMC2, SMC3, SMC4, SMCHD1, SNAP23, SNAPIN, SND1, SNF8, SNPH, SNRNP200, SNRNP70, SNRPD1, SNRPD2, SNRPD3,
SNRPF, SNX1, SNX12, SNX13, SNX14, SNX2, SNX3, SNX4, SNX5, SPECC1L, SPR, SPTAN1, SPTBN1, SQOR, SQSTM1, SRI, SRM, SRP14, SRP54, SRP68, SRP72, SRP9, SRPK1, SRSF1, SRSF6,
SRSF9, SSRP1, STAG1, STAM, STAMBP, STAMBPL1, STARD10, STARD5, STAT1, STAT3, STAT5B, STAU1, STEAP3, STIP1, STK10, STK3, STK4, STMN1, STOM, STOML2, STON2, STRAP, STX12, STX16, STX17,
STX18, STX3, STX4, STX5, STXBP2, STXBP3, STXBP5, SUB1, SURF4, SWAP70, SYK, SYNCRIP, SYNE2, SYNJ2BP, TAGLN2, TANK, TAP1, TAP2, TARDBP, TARS1, TBC1D15, TBC1D4, TBK1, TBKBP1, TCERG1,
TCP1, TEC, TFAM, TFG, TFRC, TGFB3, TGM3, TIAL1, TJP1, TJP2, TKFC, TLN1, TLN2, TM9SF1, TMED10, TMED2, TMED9, TMEM109, TMEM33, TMOD2, TMOD3, TMPO, TNFAIP8, TNIK, TNK1,
TNK2, TNPO1, TOM1, TOMM34, TOP1, TOP2A, TP53BP1, TP53BP2, TPD52, TPD52L2, TPM3, TPR, TPX2, TRAP1, TRAPPC3, TRAPPC4, TRIM24, TRIM28, TRRAP, TSPAN8, TTC39B, TTC9C, TTLL12, TUBA1B, TUBA1C,
TUBA4A, TUBB, TUBB4B, TUBB6, TUFM, TXLNA, TXLNG, TXN, TYMS, U2AF2, UBA52, UBAP2L, UBB, UBC, UBE2M, UBE2N, UBE2NL, UBE2O, UBL5, UBQLN1, UBQLN2, UBR4, UBXN1, UCHL3, UCK2,
UHRF1, ULK3, UNC93B1, UPF1, URGCP, USE1, USH1C, USO1, USP54, USP8, USP9X, UTP18, VAC14, VAMP3, VAMP7, VAMP8, VAPA, VAPB, VARS1, VASP, VAV2, VCAM1, VCL, VCP, VDAC1,
VDAC2, VIM, VIPAS39, VPS16, VPS18, VPS25, VPS26A, VPS28, VPS29, VPS33A, VPS33B, VPS35, VPS36, VPS37B, VPS4A, VPS4B, VPS51, VSNL1, VTA1, VTI1A, WASF2, WASHC2A, WASL, WDR36, WNK1,
XPO1, XPO4, XPO5, XPO7, XPOT, XRCC5, XRCC6, YARS1, YBEY, YBX1, YES1, YTHDF2, YWHAB, YWHAE, YWHAG, YWHAQ, YWHAZ, ZC3H15, ZFPL1, ZFYVE1, ZW10, ZWILCH, ZWINT, ZYX
